RP4-794H19.1
Homo sapiens, miEAA, NPInter mature

microRNAs (5):
hsa-miR-328-3p, hsa-miR-129-2-3p, hsa-miR-129-5p, hsa-miR-493-5p, hsa-miR-106a-3p
